# ATF1 (activating transcription factor 1)

Organism: Homo sapiens
Source: ChEA3 tissue library, innate immunity
Content: genes co-expressed with the factor in samples of this tissue

Co-expressed genes (300):
ZBTB2, TPTE2, ZNF207, YTHDF3, PCF11, HNRNPCP1, ECD, RP11-462D18.2, DLX2, STAG1, PIWIL2, NXT2, SNAPC1, CBLL1, BBS10, PPP6R3, GRTP1, TRAPPC8, SNX16, AFTPH, SDE2, ZBTB11, ATP6V1C1, PAX6, TRIM64EP,
SPTY2D1, PYROXD1, HSPB9, SBNO1, INTS7, ANKHD1, RP11-766F14.2, THAP1, FHDC1, MRPS31P2, PPM1D, CTD-2666L21.1, FNDC7, MED1, LNP1, EP300, TRIM75, PTP4A2P1, ASXL2, ZNF92, RP11-61N20.3, SUPV3L1, INTS2, PAPOLA, SIRT1,
WAC, CDKL4, TNFRSF10D, WASHC2C, ZNF134, IKZF5, WASHC2A, RP11-212D19.4, NAA16, AL022067.1, LIN52, CCDC66, GOLGA6A, MYH2, UMAD1, RP11-35N6.6, CHM, ZMYM5, OOSP1, DCAF1, GPRC5C, KHDC4, MRPS15P1, USPL1, ANKRD31,
RIOK3, RSL1D1, NEMP2, CREBRF, LARP4, SBDSP1, PPIL2, DOK7, RCL1, QTRT2, SEC23IP, RNF4, RPS15AP36, BEND4, LATS2, KLHL15, C1orf116, RP11-2C24.5, ATL2, NUP50, DNA2, CPEB4, FGFR1OP2, HNRNPA3P11, WASHC2FP,
CNTF, GAGE10, PA2G4P4, RP11-163E9.2, NDUFB5P1, PPP1R26P1, LRIF1, VAMP7, HAUS2, DNAJC27, RP11-23J9.6, CEBPZ, TLL1, RP11-697E2.7, HSD11B2, FNIP1, PHF8, TRIM64, RPSAP44, NUTM2F, L3MBTL2, TAF5, PDP2, NFAT5, GHC-602D8.2,
PGAM1P7, RPRD1B, TAS2R30, WBP11, AC093162.5, TXLNG, NSMCE2, RMND5A, PDE6C, RPS26P28, ALG1L6P, HIGD1B, AGAP4, THUMPD2, SEH1L, RP1-261D10.1, TUFT1, VPS36, HSFY3P, NPY1R, NAALAD2, PABIR1, RP11-495P10.10, TAF4B, SRP72P2,
CDK13, RP11-104H15.12, CDC7, MAK16, ARGFXP1, RP11-106M3.2, R3HDML, ANKRD18B, ANGPTL3, TAF2, AC079807.3, TMPRSS9, SENP3-EIF4A1, TRIP11, OMA1, IRS4, ZNF721, BAAT, DEFB122, WNT11, ANKRD34C, RP11-383G10.3, RP11-403I13.4, GBF1, SLC25A31,
SMCO1, SOST, ABCE1, AP004289.1, GET4, KLHL24, DEDD, IL9RP3, ZCCHC8, RPL7P56, OR2K2, ISCA1P2, DNAJC8, CTC-448F2.6, DCDC2B, CLINT1, RSL24D1P11, CH507-210P18.3, KRT35, SAR1AP3, COPS5P1, RPS3AP34, LY6G6E, RP1-151B14.9, RP11-1079K10.1,
ANKRD18CP, MAS1LP1, KRTAP9-1, CTB-25J19.1, RP6-22P16.1, RBMY2CP, RBMY2DP, RBMY2AP, SIGLECL1, AC105342.1, RPL12P42, AC006366.3, ELOBP4, RP11-54I5.1, GRXCR1, RP11-440D17.6, AC016561.1, RP11-536C10.20, SPATA31D1, MTCO1P17, CFL1P6, DPRX, SPATA31D4, RBMY2BP, FRG2KP,
KDM6A, KRTAP5-11, RP11-78H18.2, RP11-216M21.4, GRAMD4P7, SDCBPP1, LDHAL6EP, QRSL1, RP11-390P2.2, SLC9B1P4, VCPKMT, OR7E111P, TMPRSS11GP, CH17-13I23.1, PTPRQ, GPATCH1, SRRT, INTS9, SSXP10, CTD-2026G22.1, FOXD4L4, ZBTB40, CEP20, RP11-350E12.5, PARGP1,
CNTNAP3P5, TCF3P1, RP11-532L16.1, MYSM1, HPS3, SLC4A1AP, CHCHD2P9, PDXDC2P, GLYR1, ASH1L, DSG4, FREM3, MTATP6P27, DNAJA1P5, CYP2U1, NBPF7P, SON, RP11-404K5.2, TCP11, NHP2P1, CILP, PCDH19, TDG, AFF4, RPUSD2,
SCML2P2, YARS2, DR1, RP11-266L9.6, SMG1P2, SLC5A11, GOLGA8VP, TADA1, HMGB1P20, TLK2P1, NUP54, ATAD5, DHX15, CLP1, SPDYA, ZNF572, UBAP2, AC073052.1, SLMAP, BEND3P3, TPTE, RP11-294C11.2, GAL3ST1, ATP12A, ZBTB21
